Transcription factor: ZNF845 (zinc finger protein 845)
Species: Homo sapiens
Database: ChEA3 tissue library, all tissues
Content: genes co-expressed with the factor in samples of this tissue

Co-expressed genes (300):
HADHAP1, KRTAP5-7, RP11-288K12.1, TCP11X2, AC007919.18, THUMPD1, RP11-640N20.8, CPA5, CLCP1, TRBV29-1, SNRPCP4, RPS3P7, IGLL3P, SERTAD4BP, SEC24A, CDH19, TCP11X1, ZNF558, TRAJ34, MTND5P19, CTC-412M14.5, RP11-355K23B.1, TIMP3, ZNF597, ACTG1P18,
CSAG4, USPL1, RP11-252I14.2, HLTF, AC009120.3, DNAJC16, C14orf119, PPIAP20, RP3-428A13.1, HSPE1-MOB4, THAP1, HAPSTR1, FGF7, BCDIN3D, SYCE3, RP11-409K15.1, OR1F12P, RPL34P6, GUSBP9, RP5-862P8.2, GABPA, GAGE10, CSNK1A1, RP11-448N11.2, SNX29,
SRSF10, AMZ2P2, HTR2B, DOCK5, SETP11, RMND5A, PLAA, SUGT1, YES1, FXNP2, THAP6, CH17-64J14.6, HNRNPA1P58, AC104451.2, ABCD2, SPATA2, CKMT1A, ITIH6, RP11-115C21.4, SMARCE1P2, CD160, FASTKD1, CEP15, SEC22B, ELMOD2,
METTL25, RP11-101B14.1, OPA1, XRCC5, AC068724.1, SF3A3P1, DHRS3, MTHFD2, PTEN, CARD17P, SLC7A4, FAM78B, IGKV2OR22-4, LCLAT1, BAG4, KRR1, RP11-644F5.15, MBOAT4, CSNK2A1, FTH1P22, CD109, GAN, BROX, G3BP1, TRAJ40,
SUMO1, TRBJ2-5, GAGE12F, GAGE12G, PLCL2, REEP3, RWDD2B, EMC2, C10orf90, ZFP42, RP11-778D9.4, OSTC, MAPK6, ABC14-864958H18.2, USP44, RP3-412A9.15, BCL11A, RP11-1221G12.2, RARS1, SKIL, BMS1P4, PHAX, GTPBP8, DIP2A, ZNF525,
ZNF121, ELOVL6, RP11-438L7.3, BLTP3B, NUP54, ABHD12B, MAPK1IP1L, CTC-421K24.1, ZNF701, PRORP, CMC1, SLC4A7, AC092580.1, EHBP1, RP11-611O2.3, ZNF14, WDR35, DCAF13, AC005682.6, NVL, ZNF124, CRIPTO, C2orf76, TMEM33, GZMOP,
GPBP1, COPS4, TLK2, TSN, SNRPB2, DNAJA2, ZNF557, RP11-141C7.2, MAP10, SS18, AQR, TMEM167A, MSH2, FDPSP2, ZFAND6, OPN1SW, ZNF675, ZSCAN12P1, TDRD12, CSNK2A2, RNFT1, UBR2, TLCD4-RWDD3, TTC27, ABCG2,
AC067940.1, KLRC4-KLRK1, SLC30A7, EDRF1, SERF1B, ZNF761, TMEM26, TP53INP1, TNPO1P3, DDIAS, G2E3, OSBP, ZNF93, BZW1, RP11-196I18.3, L1TD1, MAGEB3, PALS2, UGP2, GAPDHP60, AASS, EMC4, RP11-717K11.2, RARS2, ZNF614,
RO60, BRCA2, MFAP1, RP11-33B1.1, GZMK, C6orf62, MAP3K4, PPIAP9, PDCD10, DYRK2, NPM1, WDR43, MIPEPP3, DCP2, ADH5, CTC-479C5.12, PUM3, TEX10, RP11-718B12.1, MASTL, MTND5P24, CUL5, BMS1, MFHAS1, HEATR1,
TERF1, ZNF138, CDK7, RPUSD4, NKX2-1, HNRNPA3P15, ARL13A, BMS1P9, SINHCAF, ZNF816, TLK1, RP11-589F5.4, GTPBP10, NUP107, TBL1XR1, THOC2, CSE1L, ATP5MC2P1, RP1-191J18.65, ESCO2, KIAA1143, EPM2AIP1, GOLGA5, PRPF40A, ZNF468,
LYPLA1, HAT1, NDC1, ZNF137P, LOXL3, VPS35, MPHOSPH6, IFRD1, RBBP4, LDAH, PPAT, TPM3P4, MAGOHB, VSIG10, ZNF141, RANBP2, TAF9, ELF2, SLC38A1, PSEN2, CCNC, RPL18P10, EEF1E1, JMJD1C, PAFAH1B2,
ZNF267, SLC25A32, RAP2C, MRPS9, C13orf42, ORC3, PMAIP1, DDX5, KPNA1, SBNO1, NUP35, SF3B1, TRAPPC13, SRSF7, RPL23AP34, MDN1, RPS12P21, OGFOD1, MIS12, KRT10-AS1, BTF3L4P2, RP11-346J10.2, SLC16A1, HTR7, ZNF451
